GO term: nucleotidyltransferase activity
Species: Danio rerio
Database: Gene Ontology annotations
Description: Catalysis of the transfer of a nucleotidyl group from one compound (donor) to another (acceptor).
Identifier: GO:0016779
Parent terms: is a transferase activity, transferring phosphorus-containing groups
Child terms with annotated genes: DNA polymerase activity (23); L-threonylcarbamoyladenylate synthase activity (3); adenylyltransferase activity (18); cytidylyltransferase activity (7); guanylyltransferase activity (8); uridylyltransferase activity (8); RNA polymerase activity (11); diadenylate cyclase activity (1); cyclic GMP-AMP synthase activity (1)
Aspect: molecular function
Evidence codes: IBA biological aspect of ancestor; IEA electronic annotation; ISS sequence or structural similarity

Genes annotated directly (1):
- mocs3 (molybdenum cofactor synthesis 3): enables, ISS; IBA; IEA

Genes annotated directly: enables, IEA (19):
- zgc:174696 (zgc:174696)
- rev1 (REV1 DNA directed polymerase)
- ahcy (adenosylhomocysteinase)
- dapk2b (death associated protein kinase 2b)
- dntt (deoxynucleotidyltransferase, terminal)
- nmnat3 (nicotinamide nucleotide adenylyltransferase 3)
- cuzd1.1 (CUB and zona pellucida like domains 1, tandem duplicate 1)
- nmnat1 (nicotinamide nucleotide adenylyltransferase 1)
- polb (polymerase (DNA directed), beta)
- ctu2 (cytosolic thiouridylase subunit 2 homolog (S. pombe))
- mtmr7a (myotubularin related protein 7a)
- im:7147916 (im:7147916)
- trnt1 (tRNA nucleotidyl transferase, CCA-adding, 1)
- si:dkey-150i13.2 (si:dkey-150i13.2)
- tut7 (terminal uridylyl transferase 7)
- papola (poly(A) polymerase alpha)
- tut4 (terminal uridylyl transferase 4)
- ctu1 (cytosolic thiouridylase subunit 1 homolog (S. pombe))
- hspa12b (heat shock protein family A (Hsp70) member 12B)

Further genes annotated to more specific terms (58):
- ugp2a (UDP-glucose pyrophosphorylase 2a)
- tent5aa (terminal nucleotidyltransferase 5Aa)
- tslig1 (tRNA splicing ligase complex subunit 1)
- polr3a (polymerase (RNA) III (DNA directed) polypeptide A)
- uap1 (UDP-N-acetylglucosamine pyrophosphorylase 1)
- cmasb (cytidine monophosphate N-acetylneuraminic acid synthetase b)
- polr2i (RNA polymerase II subunit I)
- pold3 (polymerase (DNA-directed), delta 3, accessory subunit)
- cds1 (CDP-diacylglycerol synthase 1)
- polr2k (RNA polymerase II, I and III subunit K)
- primpol (primase and polymerase (DNA-directed))
- cmasa (cytidine monophosphate N-acetylneuraminic acid synthetase a)
- ugp2b (UDP-glucose pyrophosphorylase 2b)
- selenoo1 (selenoprotein O1)
- pole (polymerase (DNA directed), epsilon)
- ficd (FIC domain protein adenylyltransferase)
- polq (polymerase (DNA directed), theta)
- galt (galactose-1-phosphate uridylyltransferase)
- nmnat2 (nicotinamide nucleotide adenylyltransferase 2)
- polr3b (polymerase (RNA) III (DNA directed) polypeptide B)
- polr2ea (RNA polymerase II, I and III subunit E, a)
- polk (polymerase (DNA directed) kappa)
- gphna (gephyrin a)
- adcy7 (adenylate cyclase 7)
- yrdc (yrdC N(6)-threonylcarbamoyltransferase domain containing)
- tamm41 (TAM41 mitochondrial translocator assembly and maintenance homolog)
- tent4b (terminal nucleotidyltransferase 4B)
- gdpgp1 (GDP-D-glucose phosphorylase 1)
- papss2b (3'-phosphoadenosine 5'-phosphosulfate synthase 2b)
- tent5c (terminal nucleotidyltransferase 5C)
- polrmt (polymerase (RNA) mitochondrial (DNA directed))
- flad1 (flavin adenine dinucleotide synthetase 1)
- si:ch211-153b23.4 (si:ch211-153b23.4)
- tut1 (terminal uridylyl transferase 1, U6 snRNA-specific)
- polg (polymerase (DNA directed), gamma)
- polr2a (RNA polymerase II subunit A)
- polr1a (RNA polymerase I subunit A)
- pola1 (polymerase (DNA directed), alpha 1)
- polh (polymerase (DNA directed), eta)
- uap1l1 (UDP-N-acetylglucosamine pyrophosphorylase 1 like 1)
- si:ch211-153b23.3 (si:ch211-153b23.3)
- thg1l (tRNA-histidine guanylyltransferase 1-like)
- tent4a (terminal nucleotidyltransferase 4A)
- rngtt (RNA guanylyltransferase and 5'-phosphatase)
- cgasa (cyclic GMP-AMP synthase a)
- fpgt (fucose-1-phosphate guanylyltransferase)
- pold4 (DNA polymerase delta 4, accessory subunit)
- terf2 (telomeric repeat binding factor 2)
- rev3l (REV3 like, DNA directed polymerase zeta catalytic subunit)
- gmppb (GDP-mannose pyrophosphorylase B)
- tep1 (telomerase-associated protein 1)
- tent5d (terminal nucleotidyltransferase 5D)
- tent2 (terminal nucleotidyltransferase 2)
- pcyt1bb (phosphate cytidylyltransferase 1B, choline b)
- crppa (CDP-L-ribitol pyrophosphorylase A)
- polr2b (RNA polymerase II subunit B)
- polr1d (RNA polymerase I and III subunit D)
- gphnb (gephyrin b)
